# altered susceptibility to atherosclerosis

Organism: Mus musculus (genes given as human orthologs)
Source: Harmonizome dataset MPO Gene-Phenotype Associations
Set type: phenotype
Association: gene-phenotype associations from phenotyping studies of knockout mice
Measurement: association by various assays depending on phenotype

a change in the likelihood that an organism will develop thickening and loss of elasticity of arterial walls, involving lipid deposition and thickening of intimal layers within arteries (Mammalian Phenotype Ontology, MP_0005340)

Genes (16):
- APOE (apolipoprotein E)
- CSF1 (colony stimulating factor 1)
- HPS1 (HPS1 biogenesis of lysosomal organelles complex 3 subunit 1)
- HPS4 (HPS4 biogenesis of lysosomal organelles complex 3 subunit 2)
- HPS5 (HPS5 biogenesis of lysosomal organelles complex 2 subunit 2)
- KLF15 (KLF transcription factor 15)
- LDLR (low density lipoprotein receptor)
- OLR1 (oxidized low density lipoprotein receptor 1)
- PLA2G15 (phospholipase A2 group XV)
- PON1 (paraoxonase 1)
- PON2 (paraoxonase 2)
- RORA (RAR related orphan receptor A)
- SCARB1 (scavenger receptor class B member 1)
- SHC1 (SHC adaptor protein 1)
- SPP1 (secreted phosphoprotein 1)
- TNFSF4 (TNF superfamily member 4)

Link: http://www.informatics.jax.org/searches/Phat.cgi?id=MP:0005340
